cell-cell signaling via exosome (GO:0099156)
Mus musculus, miEAA, GO Annotations indirect mature

microRNAs (3):
- mmu-miR-124-3p
- mmu-miR-141-3p
- mmu-miR-145a-5p
